NOTO (notochord homeobox)
Homo sapiens, ChEA3 tissue library, lymphatic

Content: genes co-expressed with the factor in samples of this tissue

Co-expressed genes (300):
RLIMP1 RAPSN TM2D1 KCTD19 RP11-526A4.1 PLEKHD1 MORN3 RP11-548K23.11 ANKUB1 KCNG4 PRND C19orf44 FTH1P3 VENTXP4 PCBD2 NLRP12 ABHD17C CSTL1 RPS11P5 ADAM3A CSF2RA WDR41 PMP2 ZDHHC8BP AC108868.3
PSPN RP11-849F2.10 OTUD6A IL6STP1 WASF4P DUSP28 TXNDC16 RBM43 LRRC36 TUBBP2 CTD-2647E9.1 CNBD2 FBXW2 FTH1P20 ADGRD2 MED31 ZNF208 STX11 VMP1 KCNK3 BEST1 VNN3P TSHZ3 PABIR3 RPL7P21
AC092933.4 LGMNP1 GK5 FASTKD4 FTH1P10 GNRHR2 ATP6V0D2 ANKRD36BP1 CASP14 RP4-539M6.19 CH17-260O16.1 SFT2D3 THAP6 MYL10 MS4A6E PDILT ST6GALNAC2 SSR4P1 ZIM3 C2orf42 TMEM105 YWHAZP3 RP1-232L22__B.1 ZNF835 INTS6
KCTD18 NUBP1 AAK1 TBX19 NAP1L1P2 C20orf144 ARHGEF39 MED11 CTC1 HES7 SPP2 FADS6 ZNF429 EIF3FP3 VDAC1P4 CBX3P9 TXNL4A RPL13AP25 DNAJC24 CTC-487M23.8 RPL23A RP11-326E7.1 RP11-261C10.8 CTC-329H14.1 XXBAC-BPG248L24.12
ZFYVE9P1 B9D1 PNPLA3 TBC1D3JP KRT8P31 CBX3P1 FABP5P11 FTH1P11 RP11-15G8.1 TCEAL6 ATP8B5P UNC93B3 RP11-536C10.12 RP13-383K5.4 PDCD6IPP1 CTD-2026D20.3 RP11-46A10.6 OR14K1 PUDPP2 CYP2D7 RPL26P19 CD300LB MPRIPP1 CTD-2561J22.3 CRIPTOP5
RP11-397G5.2 TNPO1P1 FAM74A4 ELOCP33 RP11-540D14.8 ETV2 SCAND3 THRAP3P1 NPHP1 HK2P1 IGHV1OR15-3 POLR2CP1 MTCO1P25 RP11-117N2.2 SLC24A4 RNF24 CTD-2623N2.3 CLVS1 DNAAF8 RP11-472B18.1 STMN1P1 AC068522.4 MRO CSKMT MIGA1
ZNF620 NPM1P14 RP11-618P17.4 RPL36AP48 SC22CB-1E7.1 MEMO1P1 PIGP CH17-60O17.11 IGHVII-44-2D MLANA HSP90AB3P RP11-100N21.1 NOP56 CBL CDC5L CTBP2P8 MRPS12 FTH1P12 NR2C2 CPEB3 ACTR3B NPM1P39 ISM1 RP11-428G5.7 RP11-701H24.9
FTLP10 NDUFS7 CTD-2319I12.10 IGHVII-20-3 RP5-877J2.1 RBMX CYP2W1 RP11-329A14.1 CCDC162P CHRNB1 MS4A6A TTC23L NUDT17 BUD13P1 RP3-437C15.1 CH17-385C13.2 CCNP KLHL33 RBM23 UPF3AP3 FRAT1 FUT6 RP11-883G10.1 ZNF614 HMGN1P36
RP11-46H11.2 RP11-228M15.1 RBMY2FP TSPAN13 DKC1 ACSBG2 OR52U1P AL590762.11 PILRA AC010522.1 FCGR2A LTV1P1 ZNF514 RP11-109M19.4 RP11-491H9.4 PXT1 AC016894.1 CYCSP32 FOXI3 TMEM17 RP4-673D20.5 SYDE2 TAF9BP1 TUBB4BP2 RP11-216N14.7
RPL23AP35 RP11-792A8.3 EVI5 AC062016.2 RPS20P15 AANAT RMND5B NDUFA8P1 MTNR1B RP11-544M22.3 FAM197Y6 RP11-142L1.3 RP11-77K12.7 ZMYM2 CTB-10G5.1 VPS37C TBX4 KLF3P1 TRAPPC2 PDE11A AC024592.12 SDHDP2 RP4-635A23.4 ST8SIA4 RPL32P3
NONOP2 MAP2K3 RP11-428L21.2 IFNA5 CD177P1 MKI67P1 RP11-807E13.2 RPS17P5 AP000662.9 KRT8P34 RPL26P35 RP1-223H12.5 CLCN3P1 RP11-378G13.2 RPL34P6 RP11-417N10.5 IGKV1D-16 FAM221B MIPEPP1 MYL12BP2 AC011742.3 BNIP3P27 ZNF519P4 RP11-548H18.2 TRO
RP5-1073F15.1 SUN3 RBBP8P1 CYCSP55 AC006195.2 RP11-478C6.4 P2RX3 AL132640.1 TRAJ17 RP11-829H16.5 PRMT8 EIF2S2P5 ARHGAP19-SLIT1 RP11-545M17.2 OR8S1 TRAJ30 TPM4P1 AIRIM EXD1 CYP3A43 TGIF2-RAB5IF RP11-266L9.1 AL355480.2 RP11-267N12.2 POU5F1P6
